response to interleukin-1 (GO:0070555)
Danio rerio, FishEnrichr library GO Biological Process 2018

Set type: genes annotated to a Gene Ontology biological process

Genes (19):
- ccl44 (chemokine (C-C motif) ligand 44)
- ccl36
- ccl20a
- ccl39.6 (chemokine (C-C motif) ligand 39, duplicate 6)
- ccl20b (C-C motif chemokine ligand 20b)
- ccl25a (C-C motif chemokine ligand 25a)
- xcl32a
- ccl35
- ccl19a
- ccl32a
- ccl34b
- cxcl32b
- LOC101884623
- ccl38
- ccl19b (C-C motif chemokine ligand 19b)
- rbmx (RNA binding motif protein X-linked)
- LOC100002392 (chemokine CCL-C17a)
- ccl38a
- ccl25b (C-C motif chemokine ligand 25b)
